Paraplegia
Homo sapiens, Enrichr library GeDiPNet 2023

Set type: genes associated with a disease
Resource: http://gedipnet.bicnirrh.res.in/

Genes (38):
- ANOS1 (anosmin 1)
- ATL1 (atlastin GTPase 1)
- B3GALT6 (beta-1,3-galactosyltransferase 6)
- CCDC141 (coiled-coil domain containing 141)
- CHD7 (chromodomain helicase DNA binding protein 7)
- CKAP2L (cytoskeleton associated protein 2L)
- CYP7B1 (cytochrome P450 family 7 subfamily B member 1)
- DCC (DCC netrin 1 receptor)
- DUSP6 (dual specificity phosphatase 6)
- ERCC2 (ERCC excision repair 2, TFIIH core complex helicase subunit)
- ERCC3 (ERCC excision repair 3, TFIIH core complex helicase subunit)
- FEZF1 (FEZ family zinc finger 1)
- FGF17 (fibroblast growth factor 17)
- FGF8 (fibroblast growth factor 8)
- FGFR1 (fibroblast growth factor receptor 1)
- FLRT3 (fibronectin leucine rich transmembrane protein 3)
- GTF2E2 (general transcription factor IIE subunit 2)
- GTF2H5 (general transcription factor IIH subunit 5)
- HESX1 (HESX homeobox 1)
- HS6ST1 (heparan sulfate 6-O-sulfotransferase 1)
- IL17RD (interleukin 17 receptor D)
- KISS1R (KISS1 receptor)
- MPLKIP (M-phase specific PLK1 interacting protein)
- NAGS (N-acetylglutamate synthase)
- NSMF (NMDA receptor synaptonuclear signaling and neuronal migration factor)
- PAH (phenylalanine hydroxylase)
- PROK2 (prokineticin 2)
- PROKR2 (prokineticin receptor 2)
- RNF113A (ring finger protein 113A)
- SEMA3A (semaphorin 3A)
- SOX10 (SRY-box transcription factor 10)
- SP110 (SP110 nuclear body protein)
- SPAST (spastin)
- SPG7 (SPG7 matrix AAA peptidase subunit, paraplegin)
- SPRY4 (sprouty RTK signaling antagonist 4)
- TACR3 (tachykinin receptor 3)
- TTR (transthyretin)
- WDR11 (WD repeat domain 11)
